Organism: Homo sapiens
Source: Harmonizome dataset DisGeNET Gene-Disease Associations
Set type: disease
Association: gene-disease associations curated from genetic association studies
Measurement: genetic association by data aggregation from genome-wide association and other genetic association studies

Genes (11):
- ARHGEF5 (Rho guanine nucleotide exchange factor 5)
- CXCL10 (C-X-C motif chemokine ligand 10)
- HAVCR1 (hepatitis A virus cellular receptor 1)
- HSPA1A (heat shock protein family A (Hsp70) member 1A)
- HSPA1B (heat shock protein family A (Hsp70) member 1B)
- HSPA2 (heat shock protein family A (Hsp70) member 2)
- HSPA4 (heat shock protein family A (Hsp70) member 4)
- IFNG (interferon gamma)
- MON2 (MON2 regulator of endosome-to-Golgi trafficking)
- RAB6A (RAB6A, member RAS oncogene family)
- TIMELESS (timeless circadian regulator)

Gene list: Leishmania Infantum Disease
Link: https://www.disgenet.org/browser/0/1/0/C0860027
